Gene list: deoxyribonucleotide metabolic process
Species: Homo sapiens
Database: Harmonizome dataset GO Biological Process Annotations
Description: The chemical reactions and pathways involving a deoxyribonucleotide, a compound consisting of deoxyribonucleoside (a base linked to a deoxyribose sugar) esterified with a phosphate group at either the 3' or 5'-hydroxyl group of the sugar. (Gene Ontology, GO_0009262)
Link: http://amigo.geneontology.org/amigo/term/GO:0009262
Set type: biological process
Association: gene-biological process associations from curated gene annotations
Measurement: association by literature curation

Genes (34):
AK5, TYMS, CMPK2, TK2, DTYMK, DGUOK, TDG, GUK1, ADA, DERA, NT5C, CMPK1, RRM1, NUDT16, UNG, RRM2B, AK2, NT5M, NUDT18, NUDT1, OGG1, NUDT15, SMUG1, MPG, RRM2,
ADK, SAMHD1, OGA, MUTYH, AK9, DUT, TBPL1, MBD4, NTHL1
